# Galloway-Mowat syndrome

Organism: Xenopus tropicalis
Source: Alliance of Genome Resources disease annotations
Evidence codes: IEA electronic annotation

A syndrome that is characterized by developmental delay, progressive microcephaly, cerebral and cerebellar atrophy with extrapyramidal involvement, and optic atrophy.

Associated genes (2):
- nup133 (nucleoporin 133kDa): implicated via orthology, IEA based on nup133 (Dre)
- wdr73 (WD repeat domain 73): implicated via orthology, IEA based on WDR73 (Hsa)

Further genes annotated to more specific terms (8):
- gon7 (GON7 subunit of KEOPS complex)
- lage3 (L antigen family member 3)
- nup107 (nucleoporin 107kDa)
- osgep (O-sialoglycoprotein endopeptidase)
- tp53rk (TP53 regulating kinase)
- tprkb (TP53RK binding protein)
- wdr4 (WD repeat domain 4)
- yrdc (yrdC N6-threonylcarbamoyltransferase domain containing)

Identifier: DOID:0080694
Synonyms: CAMOS; cerebellar ataxia with mental retardation, optic atrophy, and skin abnormalities; Galloway syndrome; GAMOS; microcephaly, hiatal hernia and nephrotic syndrome; microcephaly, hiatus hernia, and nephrotic syndrome
Parent terms: is a microcephaly; is a hiatus hernia; is a syndrome; is a nephrosis; is a primary cerebellar degeneration
Child terms with annotated genes: Galloway-Mowat syndrome 6 (1); Galloway-Mowat syndrome 7 (1); Galloway-Mowat syndrome 8 (1); Galloway-Mowat syndrome 9 (1); Galloway-Mowat syndrome 10 (1); Galloway-Mowat syndrome 2 (1); Galloway-Mowat syndrome 3 (1); Galloway-Mowat syndrome 4 (1); Galloway-Mowat syndrome 5 (1)
